# tongue muscle

Organism: Mus musculus
Source: Alliance of Genome Resources curated wild-type expression
Aspect: anatomical structure

Genes expressed here (416):
- 2310045N14Rik: (TS23, RNA in situ) PMID:21267068
- Acadl: (TS23, RNA in situ) PMID:21267068
- Ache: (TS23, RNA in situ) PMID:21267068
- Ackr4: (TS28, knock-in reporter)
- Acsl4: (TS23, RNA in situ) PMID:21267068
- Actc1: (TS20, RNA in situ) PMID:8404540; (TS22, RNA in situ) PMID:8223280; 1 more
- Actn3: (TS23, RNA in situ) PMID:21267068
- Adam23: (TS23, RNA in situ) PMID:21267068
- Adamts10: (TS23, RNA in situ) PMID:15355968
- Adamts12: (TS23, RNA in situ) PMID:21267068
- Adamts20: (TS23, RNA in situ) PMID:21267068
- Adamtsl2: (TS23, RNA in situ) PMID:21267068
- Adamtsl5: (TS24, immunohistochemistry) PMID:23010571
- Adarb2: (TS23, RNA in situ) PMID:21267068
- Adcy3: (TS22, immunohistochemistry) PMID:28122017; (TS23, immunohistochemistry) PMID:28122017; 2 more
- Adgra3: (TS23, RNA in situ) PMID:21267068
- Ager (advanced glycosylation end product-specific receptor): (TS24, immunohistochemistry) PMID:19679874
- Agl: (TS23, RNA in situ) PMID:21267068
- Ahsg: (TS23, RNA in situ) PMID:21267068
- Aimp1: (TS24, RNA in situ) PMID:10878614; (TS25, RNA in situ) PMID:11232242
- Akap6: (TS23, RNA in situ) PMID:21267068
- Aldh1a3 (aldehyde dehydrogenase family 1, subfamily A3): (TS22, RNA in situ) PMID:11744377; (TS23, RNA in situ) PMID:21267068
- Als2: (TS26, knock-in reporter) PMID:15686953
- Angptl1: (TS23, RNA in situ) PMID:21267068
- Ank1: (TS20, RNA in situ) PMID:20142475
- Ankrd1: (TS23, RNA in situ) PMID:21267068
- Ano1: (TS28, RT-PCR) PMID:36388955; (TS28, western) PMID:36388955
- Apln (apelin): (TS23, RNA in situ) PMID:21267068
- Arhgap39: (TS23, RNA in situ) PMID:21267068
- Arnt: (TS21, RNA in situ) PMID:9545558; (TS23, immunohistochemistry) PMID:8589438; 1 more
- Arnt2: (TS25, RNA in situ) PMID:12502753
- Arpp21: (TS23, RNA in situ) PMID:21267068
- Art1: (TS23, RNA in situ) PMID:21267068
- Art5 (ADP-ribosyltransferase 5): (TS23, RNA in situ) PMID:21267068
- Arx: (TS23, RNA in situ) PMID:21267068
- Atp1b1: (TS27, RT-PCR) PMID:14656723; (TS28, RT-PCR) PMID:14656723
- Atp1b3: (TS28, RT-PCR) PMID:14656723; (TS27, RT-PCR) PMID:14656723
- Atp1b4: (TS27, RT-PCR) PMID:14656723; (TS28, RT-PCR) PMID:14656723
- Atp2a1: (TS28, RT-PCR) PMID:22846424; (TS27, RT-PCR) PMID:22846424
- Axl (AXL receptor tyrosine kinase): (TS28, knock-in reporter)
- B3galt2: (TS28, knock-in reporter); (TS23, RNA in situ) PMID:21267068
- Barx1: (TS21, RNA in situ) PMID:7669690
- Barx2: (TS23, RNA in situ) PMID:21267068
- BC061237: (TS23, RNA in situ) PMID:21267068
- Bex1: (TS23, RNA in situ) PMID:21267068
- Bex2: (TS23, RNA in situ) PMID:21267068
- Bin1: (TS23, RNA in situ) PMID:21267068
- Bmp3: (TS23, RNA in situ) PMID:21267068
- Brwd1: (TS20, RNA in situ) PMID:12889071; (TS20, immunohistochemistry) PMID:12889071
- Cacna1s: (TS26, western) PMID:23818578
- Cacna2d1: (TS23, RNA in situ) PMID:21267068
- Cacnb1 (calcium channel, voltage-dependent, beta 1 subunit): (TS23, RNA in situ) PMID:21267068
- Camk2b (calcium/calmodulin-dependent protein kinase II, beta): (TS23, RNA in situ) PMID:21267068
- Cand2 (cullin associated and neddylation dissociated 2 (putative)): (TS23, RNA in situ) PMID:21267068
- Capn2: (TS22, RNA in situ) PMID:18415939
- Capn6: (TS24, RNA in situ) PMID:10559499; (TS24, knock-in reporter) PMID:23935533
- Cav3: (TS20, RNA in situ) PMID:10835421
- Ccn2: (TS23, RNA in situ) PMID:21267068
- Ccz1: (TS23, RNA in situ) PMID:21267068
- Cd164: (TS23, RNA in situ) PMID:21267068
- Cd82: (TS23, RNA in situ) PMID:21267068
- Cdh15: (TS22, RNA in situ) PMID:9675053
- Cdkn1a: (TS20, RNA in situ) PMID:7863329; (TS22, RNA in situ) PMID:7729684
- Cdkn1c: (TS22, RNA in situ) PMID:7729684; (TS21, RNA in situ) PMID:20193675
- Ceacam1: (TS27, RNA in situ) PMID:2133556
- Cfl2 (cofilin 2, muscle): (TS22, RNA in situ) PMID:11809832
- Chodl: (TS23, RNA in situ) PMID:12711387
- Chrnb1: (TS23, RNA in situ) PMID:21267068
- Chrnd: (TS27, immunohistochemistry) PMID:11926244; (TS23, RNA in situ) PMID:21267068; 3 more
- Chrng (cholinergic receptor, nicotinic, gamma polypeptide): (TS23, RNA in situ) PMID:21267068
- Ckm: (TS23, RNA in situ) PMID:21267068
- Clcf1: (TS24, RNA in situ) PMID:15683542
- Clcn1: (TS28, RT-PCR) PMID:22846424; (TS27, RT-PCR) PMID:22846424
- Cldn1: (TS23, RNA in situ) PMID:21267068
- Col15a1: (TS23, RNA in situ) PMID:21267068
- Cp: (TS23, RNA in situ) PMID:21267068
- Crlf1: (TS24, RNA in situ) PMID:15683542; (TS23, RNA in situ) PMID:21267068
- Cryab: (TS23, RNA in situ) PMID:21267068
- Csrp1: (TS23, RNA in situ) PMID:21267068
- Csrp3: (TS23, RNA in situ) PMID:21267068
- Cxcl12: (TS26, immunohistochemistry) PMID:19462459
- Cxxc4: (TS23, RNA in situ) PMID:21267068
- Dact1: (TS20, knock-in reporter) PMID:24681206
- Dag1 (dystroglycan 1): (TS23, RNA in situ) PMID:8589441
- Dclk1: (TS22, RNA in situ) PMID:16869982
- Dcx: (TS23, RNA in situ) PMID:21267068; (TS22, RNA in situ) PMID:16869982
- Des: (TS23, immunohistochemistry) PMID:27565725; (TS23, RNA in situ) PMID:21267068
- Dio3: (TS23, RNA in situ) PMID:21267068
- Dkk1: (TS27, RNA in situ) PMID:16195809; (TS25, RNA in situ) PMID:16195809
- Dkk2: (TS27, RNA in situ) PMID:16195809
- Dll1: (TS26, RT-PCR) PMID:25220152; (TS28, RT-PCR) PMID:25220152
- Dlx1: (TS23, RNA in situ) PMID:21267068
- Dmp1: (TS22, immunohistochemistry) PMID:25978185; (TS20, immunohistochemistry) PMID:25978185
- Dmpk: (TS24, RNA in situ) PMID:12915312
- Dmwd: (TS24, RNA in situ) PMID:7633444
- Dnajb5: (TS23, RNA in situ) PMID:21267068
- Dner: (TS23, RNA in situ) PMID:21267068
- Dync1i1: (TS23, RNA in situ) PMID:21267068
- Ebf3: (TS23, RNA in situ) PMID:21267068
- Egr1 (early growth response 1): (TS22, RNA in situ) PMID:2351070
- Ehbp1l1: (TS23, RNA in situ) PMID:21267068
- Ehmt2: (TS20, immunohistochemistry) PMID:23087213; (TS24, immunohistochemistry) PMID:23087213; 1 more
- Eif2s3x: (TS23, RNA in situ) PMID:21267068
- Eif4ebp1: (TS23, RNA in situ) PMID:21267068
- Eln: (TS23, RNA in situ) PMID:21267068
- Emp2: (TS23, RNA in situ) PMID:21267068
- Eno3: (TS26, RNA in situ) PMID:1525038; (TS26, immunohistochemistry) PMID:1525038
- Epc1: (TS25, immunohistochemistry) PMID:17192267
- Erbb2: (TS23, immunohistochemistry) PMID:42060361; (TS23, RNA in situ) PMID:21267068
- Erbb3: (TS23, RNA in situ) PMID:21267068
- Esyt1: (TS23, RNA in situ) PMID:21267068
- Eva1b: (TS23, RNA in situ) PMID:21267068
- Exo1: (TS23, RNA in situ) PMID:21267068
- Ext1: (TS23, RNA in situ) PMID:21267068
- Eya1 (EYA transcriptional coactivator and phosphatase 1): (TS20, RNA in situ) PMID:9006082
- Eya2 (EYA transcriptional coactivator and phosphatase 2): (TS20, RNA in situ) PMID:9006082
- Fam110d: (TS23, RNA in situ) PMID:21267068
- Fam167a: (TS23, RNA in situ) PMID:21267068
- Fam78a: (TS23, RNA in situ) PMID:21267068
- Fat3: (TS23, RNA in situ) PMID:21267068
- Fdps: (TS23, RNA in situ) PMID:21267068
- Fermt2: (TS21, RNA in situ) PMID:16876785
- Fgf10: (TS22, RNA in situ) PMID:26748348; (TS21, RNA in situ) PMID:26748348
- Fgf13: (TS22, RNA in situ) PMID:26748348
- Fgf16: (TS22, RNA in situ) PMID:26748348
- Fgf18 (fibroblast growth factor 18): (TS22, RNA in situ) PMID:26748348
- Fgf5: (TS21, RNA in situ) PMID:26748348; (TS22, RNA in situ) PMID:26748348
- Fgf6 (fibroblast growth factor 6): (TS22, RNA in situ) PMID:8223280; (TS22, RNA in situ) PMID:8344469; 1 more
- Fgf7: (TS24, RNA in situ) PMID:7655084; (TS24, RNA in situ) PMID:8186145; 3 more
- Fgf9: (TS21, RNA in situ) PMID:26748348; (TS20, RNA in situ) PMID:10474167; 1 more
- Fgfbp1: (TS24, immunohistochemistry) PMID:11819092
- Fgfr4: (TS22, RNA in situ) PMID:1723680; (TS22, RNA in situ) PMID:8223280; 1 more
- Fgfrl1: (TS25, RNA in situ) PMID:12813049; (TS23, RNA in situ) PMID:21267068
- Fhl1: (TS22, RNA in situ) PMID:10906474
- Fhl2: (TS22, RNA in situ) PMID:10906474
- Fhod3: (TS23, RNA in situ) PMID:21267068
- Firre: (TS23, RNA in situ) PMID:21267068
- Flnc (filamin C, gamma): (TS23, RNA in situ) PMID:21267068; (TS22, RNA in situ) PMID:10679933
- Fn1: (TS24, immunohistochemistry) PMID:8937746
- Fndc5: (TS23, RNA in situ) PMID:21267068
- Foxc2: (TS20, RNA in situ) PMID:33667029
- Foxo1: (TS26, knock-in reporter) PMID:21397048; (TS24, knock-in reporter) PMID:21397048
- Frem2: (TS23, RNA in situ) PMID:21267068
- Frg1: (TS26, immunohistochemistry) PMID:27234941; (TS26, RNA in situ) PMID:27234941
- Fscn1 (fascin actin-bundling protein 1): (TS22, RNA in situ) PMID:15465486; (TS24, RNA in situ) PMID:15465486
- Fst: (TS23, RNA in situ) PMID:21267068
- Garem1: (TS23, RNA in situ) PMID:21267068
- Gatm (glycine amidinotransferase (L-arginine:glycine amidinotransferase)): (TS23, RNA in situ) PMID:21267068
- Gja5: (TS23, RNA in situ) PMID:21267068
- Gjd4: (TS23, RNA in situ) PMID:21267068
- Gpc1: (TS23, RNA in situ) PMID:21267068
- Gpc4: (TS23, RNA in situ) PMID:21267068
- Gpr37: (TS23, RNA in situ) PMID:21267068
- Gpr85: (TS23, RNA in situ) PMID:21267068
- Grb10: (TS22, RNA in situ) PMID:12829789; (TS22, immunohistochemistry) PMID:12829789
- Grb14: (TS22, immunohistochemistry) PMID:39343875
- Gtf2ird1 (general transcription factor II I repeat domain-containing 1): (TS26, knock-in reporter) PMID:17239664; (TS28, knock-in reporter) PMID:17239664; 1 more
- Gxylt2 (glucoside xylosyltransferase 2): (TS23, RNA in situ) PMID:21267068
- H1f10 (H1.10 linker histone): (TS23, RNA in situ) PMID:21267068
- Hdc: (TS23, RNA in situ) PMID:21267068
- Hes6: (TS23, RNA in situ) PMID:21267068
- Hgf: (TS23, RT-PCR) PMID:14517989; (TS20, RT-PCR) PMID:14517989; 5 more
- Hic1: (TS21, knock-in reporter) PMID:21309068
- Hipk3: (TS23, RNA in situ) PMID:21267068
- Hjv: (TS28, RNA in situ) PMID:15053976
- Hmcn2: (TS22, RNA in situ) PMID:34504132
- Hmga1: (TS20, RNA in situ) PMID:8957086
- Hmga2: (TS25, RNA in situ) PMID:9824208; (TS22, RNA in situ) PMID:9824208
- Homer1: (TS22, RNA in situ) PMID:32070057; (TS22, immunohistochemistry) PMID:32070057
- Homer2: (TS22, immunohistochemistry) PMID:32070057; (TS22, RNA in situ) PMID:32070057
- Homer3: (TS22, immunohistochemistry) PMID:32070057; (TS22, RNA in situ) PMID:32070057
- Hspa4l (heat shock protein 4 like): (TS23, RNA in situ) PMID:21267068
- Hspb2: (TS23, RNA in situ) PMID:21267068
- Hspb3: (TS23, RNA in situ) PMID:21267068
- Htr2a: (TS23, immunohistochemistry) PMID:10978843
- Htr2b (5-hydroxytryptamine (serotonin) receptor 2B): (TS23, immunohistochemistry) PMID:10978843
- Htra1: (TS23, RNA in situ) PMID:21267068; (TS22, immunohistochemistry) PMID:15557215
- Igdcc4: (TS23, RNA in situ) PMID:21267068
- Igf2: (TS23, RT-PCR) PMID:11231066; (TS23, northern) PMID:11231066; 2 more
- Igf2r (insulin-like growth factor 2 receptor): (TS22, immunohistochemistry) PMID:1964408
- Impa2: (TS28, RNA in situ) PMID:23205734
- Inpp4b: (TS23, RNA in situ) PMID:21267068
- Inpp5a: (TS21, knock-in reporter) PMID:26051944
- Iqgap2 (IQ motif containing GTPase activating protein 2): (TS23, RNA in situ) PMID:21267068
- Itga4: (TS23, RNA in situ) PMID:8522070; (TS21, immunohistochemistry) PMID:7526952
- Itga5: (TS23, RNA in situ) PMID:21267068
- Itga7: (TS23, RNA in situ) PMID:21267068
- Itga9: (TS25, immunohistochemistry) PMID:8601035; (TS20, immunohistochemistry) PMID:8601035
- Itgav: (TS22, immunohistochemistry) PMID:8834471; (TS23, immunohistochemistry) PMID:8834471; 2 more
- Itgb1bp2: (TS23, RNA in situ) PMID:21267068
- Itgb6: (TS23, RNA in situ) PMID:21267068
- Itm2a: (TS22, RNA in situ) PMID:11461004
- Kank1: (TS23, RNA in situ) PMID:21267068
- Kcna5: (TS23, RNA in situ) PMID:21267068
- Kif1b: (TS23, RNA in situ) PMID:21267068
- Klhl13: (TS23, RNA in situ) PMID:21267068
- Klhl31: (TS23, RNA in situ) PMID:21267068
- Klhl40: (TS23, RNA in situ) PMID:21267068
- Kmt5b: (TS21, RNA in situ) PMID:36897941
- Kremen2: (TS23, RNA in situ) PMID:21267068
- Lamc1 (laminin, gamma 1): (TS22, RNA in situ) PMID:7882992
- Lbx1: (TS21, RNA in situ) PMID:8645601
- Ldb3: (TS22, RNA in situ) PMID:10391924; (TS28, RT-PCR) PMID:22846424; 1 more
- Lmod2: (TS23, RNA in situ) PMID:21267068
- Lmod3: (TS23, RNA in situ) PMID:21267068
- Lpl: (TS23, RNA in situ) PMID:21267068
- Lrrn2: (TS23, RNA in situ) PMID:21267068
- Lum: (TS23, RNA in situ) PMID:21267068
- Macf1: (TS23, RNA in situ) PMID:21267068
- Mcu: (TS23, RNA in situ) PMID:21267068
- Mef2c: (TS23, RNA in situ) PMID:21267068
- Meox1: (TS22, RNA in situ) PMID:1363541
- Met: (TS20, RT-PCR) PMID:14517989; (TS20, immunohistochemistry) PMID:14517989; 4 more
- Mir128-2: (TS20, RNA in situ) PMID:27471470
- Mir130b: (TS20, RNA in situ) PMID:27471470
- Mir133a-1 (microRNA 133a-1): (TS23, RNA in situ) PMID:21267068
- Mir133a-2: (TS23, RNA in situ) PMID:21267068
- Mir133b: (TS20, RNA in situ) PMID:27471470
- Mir15a: (TS20, RNA in situ) PMID:27471470
- Mir194-1: (TS23, RNA in situ) PMID:21267068
- Mir194-2: (TS23, RNA in situ) PMID:21267068
- Mir206 (microRNA 206): (TS20, RNA in situ) PMID:27471470
- Mir23b: (TS20, RNA in situ) PMID:27471470
- Mir335: (TS20, RNA in situ) PMID:27471470
- Mir503hg: (TS23, RNA in situ) PMID:21267068
- Mir666: (TS20, RNA in situ) PMID:27471470
- Mirg (miRNA containing gene): (TS23, RNA in situ) PMID:21267068
- Mkln1: (TS22, RNA in situ) PMID:17049906
- Mkx: (TS21, RNA in situ) PMID:16426902; (TS22, RNA in situ) PMID:16426902
- Mmp2: (TS21, RNA in situ) PMID:1373140
- Mrtfa: (TS23, RNA in situ) PMID:12397177; (TS21, RNA in situ) PMID:12397177
- mt-Atp6: (TS26, RNA in situ) PMID:21213027
- Mtss2: (TS23, RNA in situ) PMID:21267068
- Musk: (TS23, RNA in situ) PMID:21267068
- Mustn1: (TS23, RNA in situ) PMID:21267068
- Mybpc1: (TS23, RNA in situ) PMID:21267068
- Mybph: (TS23, RNA in situ) PMID:21267068
- Myh1 (myosin, heavy polypeptide 1, skeletal muscle, adult): (TS24, immunohistochemistry) PMID:10694423
- Myh2: (TS24, immunohistochemistry) PMID:10694423
- Myh3: (TS21, immunohistochemistry) PMID:14643678; (TS23, RNA in situ) PMID:21267068
- Myh4: (TS23, RNA in situ) PMID:21267068
- Myh6: (TS23, RNA in situ) PMID:21267068
- Myl1: (TS23, RNA in situ) PMID:21267068
- Myl3: (TS23, RNA in situ) PMID:21267068
- Myl4: (TS23, RNA in situ) PMID:21267068
- Myl6b: (TS23, RNA in situ) PMID:21267068
- Mylpf: (TS23, RNA in situ) PMID:21267068
- Mymk: (TS22, RT-PCR) PMID:23868259; (TS21, RT-PCR) PMID:23868259; 1 more
- Mymx: (TS28, RT-PCR) PMID:28386024; (TS23, RNA in situ) PMID:21267068; 5 more
- Myo18a: (TS23, RNA in situ) PMID:21267068
- Myo5b: (TS23, RNA in situ) PMID:21267068
- Myod1: (TS23, RNA in situ) PMID:21267068; (TS21, RNA in situ) PMID:26969076; 4 more
- Myog: (TS22, knock-in reporter) PMID:33602287; (TS20, knock-in reporter) PMID:33602287; 3 more
- Myom2: (TS23, RNA in situ) PMID:21267068
- Myoz1: (TS20, RNA in situ) PMID:11114196
- Mypn (myopalladin): (TS23, RNA in situ) PMID:21267068
- Nav2: (TS23, RNA in situ) PMID:21267068
- Nbn: (TS22, RNA in situ) PMID:10915761; (TS20, RNA in situ) PMID:10915761
- Ncam1: (TS23, RNA in situ) PMID:21267068
- Ndrg2: (TS28, immunohistochemistry) PMID:16520977
- Nectin3: (TS23, RNA in situ) PMID:21267068
- Nedd4l: (TS23, RNA in situ) PMID:21267068
- Nes: (TS23, RNA in situ) PMID:21267068
- Nf2 (neurofibromin 2): (TS23, immunohistochemistry) PMID:8930405; (TS21, RNA in situ) PMID:8930405; 2 more
- Ngf (nerve growth factor): (TS21, immunohistochemistry) PMID:8907554; (TS20, immunohistochemistry) PMID:8907554
- Nkx2-5: (TS23, RNA in situ) PMID:21267068; (TS20, RNA in situ) PMID:9895330
- Nnat: (TS23, RNA in situ) PMID:21267068
- Nnt: (TS23, RNA in situ) PMID:21267068
- Npnt: (TS27, immunohistochemistry) PMID:11470831; (TS23, RNA in situ) PMID:21267068; 1 more
- Nr3c1 (nuclear receptor subfamily 3, group C, member 1): (TS22, immunohistochemistry) PMID:8274408; (TS23, immunohistochemistry) PMID:8274408; 1 more
- Nrip1: (TS23, RNA in situ) PMID:21267068
- Nrp2: (TS23, RNA in situ) PMID:9331348; (TS21, RNA in situ) PMID:9331348
- Obscn: (TS23, RNA in situ) PMID:21267068
- Ogn (osteoglycin): (TS23, RNA in situ) PMID:21267068
- Olfml2b: (TS23, RNA in situ) PMID:21267068
- P3h2: (TS23, RNA in situ) PMID:21267068
- Pabpc6: (TS23, RNA in situ) PMID:21267068
- Pacs2: (TS23, RNA in situ) PMID:21267068
- Pald1: (TS22, knock-in reporter) PMID:22354871
- Palld: (TS20, RNA in situ) PMID:18924229; (TS22, RNA in situ) PMID:18924229
- Palmd: (TS21, RNA in situ) PMID:16765103
- Pam: (TS23, RNA in situ) PMID:21267068
- Pamr1: (TS23, RNA in situ) PMID:21267068
- Parm1: (TS23, RNA in situ) PMID:21267068
- Pbxip1: (TS23, RNA in situ) PMID:21267068
- Pcsk5: (TS20, RNA in situ) PMID:8698813
- Pcsk6: (TS23, RNA in situ) PMID:21267068
- Pdgfa: (TS21, immunohistochemistry) PMID:7649812; (TS23, immunohistochemistry) PMID:7649812; 2 more
- Pdgfb: (TS21, immunohistochemistry) PMID:7649812
- Pdgfc: (TS23, RNA in situ) PMID:21267068
- Pdgfra: (TS21, immunohistochemistry) PMID:7649812; (TS23, immunohistochemistry) PMID:7649812; 1 more
- Pdgfrb: (TS22, immunohistochemistry) PMID:7649812
- Pepd: (TS23, RNA in situ) PMID:21267068
- Pgam2: (TS23, RNA in situ) PMID:21267068
- Pgk1: (TS23, RNA in situ) PMID:18228199
- Pitrm1: (TS22, RNA in situ) PMID:19877269
- Pitx1: (TS23, RNA in situ) PMID:21267068
- Pitx2: (TS23, RNA in situ) PMID:21267068; (TS20, knock-in reporter) PMID:17166778; 3 more
- Pkhd1: (TS23, RNA in situ) PMID:21267068
- Pknox2: (TS23, RNA in situ) PMID:21267068
- Plagl1: (TS21, RNA in situ) PMID:21305342; (TS21, RNA in situ) PMID:14745959
- Plekha7: (TS23, RNA in situ) PMID:21267068
- Plin3: (TS23, RNA in situ) PMID:21267068
- Plp1: (TS21, immunohistochemistry) PMID:15139298
- Plpp3: (TS23, RNA in situ) PMID:21267068
- Plscr2: (TS23, RNA in situ) PMID:21267068
- Pnma8b (PNMA family member 8B): (TS23, RNA in situ) PMID:21267068
- Podn: (TS23, RNA in situ) PMID:21267068
- Popdc2: (TS20, RNA in situ) PMID:18189275; (TS20, knock-in reporter) PMID:18189275; 2 more
- Postn: (TS24, immunohistochemistry) PMID:18040074
- Pou3f3: (TS23, RNA in situ) PMID:21267068
- Ppfia4: (TS23, RNA in situ) PMID:21267068
- Ppm1l (protein phosphatase 1 (formerly 2C)-like): (TS23, RNA in situ) PMID:21267068
- Ppp1r9a: (TS23, RNA in situ) PMID:21267068
- Ppp2r2b: (TS23, RNA in situ) PMID:21267068
- Ppp2r3a: (TS23, RNA in situ) PMID:21267068
- Prcp: (TS23, RNA in situ) PMID:21267068
- Prickle1: (TS21, RNA in situ) PMID:23420014
- Prkaca: (TS23, RNA in situ) PMID:21267068; (TS22, RNA in situ) PMID:8794865
- Prkar2b: (TS23, RNA in situ) PMID:21267068
- Prkcq: (TS22, RNA in situ) PMID:11335134
- Prkd1: (TS26, RNA in situ) PMID:16377259
- Prkd2: (TS26, RNA in situ) PMID:16377259
- Prkd3: (TS26, RNA in situ) PMID:16377259; (TS21, immunohistochemistry) PMID:18439271
- Prox1 (prospero homeobox 1): (TS22, RNA in situ) PMID:7908825
- Prr32: (TS23, RNA in situ) PMID:21267068
- Prune2: (TS23, RNA in situ) PMID:21267068
- Pus3: (TS23, RNA in situ) PMID:21267068
- Pwwp3b: (TS23, RNA in situ) PMID:21267068
- Qki: (TS23, RNA in situ) PMID:21267068
- Ralgps2: (TS23, RNA in situ) PMID:21267068
- Rapsn: (TS23, RNA in situ) PMID:21267068
- Rbm20: (TS23, RNA in situ) PMID:21267068
- Reep1: (TS23, RNA in situ) PMID:21267068
- Rgs16 (regulator of G-protein signaling 16): (TS23, RNA in situ) PMID:21267068
- Rian: (TS23, RNA in situ) PMID:21305344; (TS23, RNA in situ) PMID:21855964
- Rpl29: (TS26, RNA in situ) PMID:10964519
- Rr562: (TS21, RNA in situ) PMID:11874916
- Rr563: (TS21, RNA in situ) PMID:11874916
- Rrad (Ras-related associated with diabetes): (TS23, RNA in situ) PMID:16221735
- Rspo2: (TS23, RNA in situ) PMID:21267068
- Rxrg: (TS21, RNA in situ) PMID:8199055
- Ryr1: (TS26, western) PMID:23818578; (TS23, RNA in situ) PMID:21267068
- Scd3: (TS23, RNA in situ) PMID:21267068
- Scn3b: (TS23, RNA in situ) PMID:21267068
- Scx: (TS21, RNA in situ) PMID:20193675
- Sema6a: (TS23, RNA in situ) PMID:21267068
- Sez6l2: (TS23, RNA in situ) PMID:21267068
- Sgcb: (TS23, RNA in situ) PMID:21267068
- Sh3pxd2a: (TS23, RNA in situ) PMID:21267068
- Sik1: (TS23, RNA in situ) PMID:21267068
- Six1: (TS26, immunohistochemistry) PMID:37181748
- Six4 (sine oculis-related homeobox 4): (TS20, RNA in situ) PMID:21978088; (TS25, RNA in situ) PMID:21978088
- Slc24a3: (TS23, RNA in situ) PMID:21267068
- Slk: (TS22, immunohistochemistry) PMID:12480135
- Sln: (TS23, RNA in situ) PMID:21267068
- Smoc2: (TS22, RNA in situ) PMID:22152679
- Smpx: (TS23, RNA in situ) PMID:21267068
- Smtnl1: (TS25, immunohistochemistry) PMID:18310078; (TS24, immunohistochemistry) PMID:18310078; 1 more
- Sorbs2: (TS23, RNA in situ) PMID:21267068
- Sox10: (TS23, RNA in situ) PMID:21267068; (TS21, RNA in situ) PMID:17238154
- Srl: (TS23, RNA in situ) PMID:21267068
- Stc2: (TS23, RNA in situ) PMID:21267068
- Stim1: (TS23, RNA in situ) PMID:21267068
- Stk10 (serine/threonine kinase 10): (TS23, RNA in situ) PMID:21267068
- Svil: (TS23, RNA in situ) PMID:21267068
- Synj2: (TS23, RNA in situ) PMID:21267068
- Synpo2l (synaptopodin 2-like): (TS21, RNA in situ) PMID:21948713; (TS23, RNA in situ) PMID:21267068; 1 more
- Tbc1d8: (TS23, RNA in situ) PMID:21267068
- Tbx1: (TS20, RNA in situ) PMID:25452432; (TS20, RNA in situ) PMID:8853987
- Tceal1: (TS23, RNA in situ) PMID:21267068
- Tceal3 (transcription elongation factor A (SII)-like 3): (TS23, RNA in situ) PMID:21267068
- Tceal7: (TS23, RNA in situ) PMID:21267068
- Tcf7l2: (TS23, RNA in situ) PMID:21267068
- Tgfbi: (TS25, RNA in situ) PMID:10913330; (TS23, RNA in situ) PMID:21267068
- Tgfbr1: (TS24, immunohistochemistry) PMID:7641785
- Tgm2: (TS27, immunohistochemistry) PMID:23896968; (TS24, immunohistochemistry) PMID:23896968; 1 more
- Thbd: (TS23, RNA in situ) PMID:21267068
- Thbs4: (TS23, RNA in situ) PMID:21267068
- Tigd4: (TS23, RNA in situ) PMID:21267068
- Timp2: (TS22, RNA in situ) PMID:9285822
- Tjap1: (TS23, RNA in situ) PMID:21267068
- Tle3: (TS20, RNA in situ) PMID:8989517
- Tlx1: (TS21, RNA in situ) PMID:7908826
- Tmod1 (tropomodulin 1): (TS23, RNA in situ) PMID:21267068
- Tmtc2: (TS23, RNA in situ) PMID:21267068
- Tnc: (TS23, RNA in situ) PMID:21267068; (TS25, immunohistochemistry) PMID:8601035
- Tnfrsf12a (tumor necrosis factor receptor superfamily, member 12a): (TS23, RNA in situ) PMID:21267068
- Tnnc2: (TS23, RNA in situ) PMID:21267068
- Tor1aip2 (torsin A interacting protein 2): (TS24, RNA in situ) PMID:20623326
- Tpm1: (TS23, RNA in situ) PMID:21267068
- Tppp3 (tubulin polymerization-promoting protein family member 3): (TS23, RNA in situ) PMID:21267068
- Traf5: (TS23, RNA in situ) PMID:21267068
- Trps1: (TS22, RNA in situ) PMID:14516672; (TS23, RNA in situ) PMID:21267068
- Tshz3: (TS26, RNA in situ) PMID:39420202; (TS22, RNA in situ) PMID:39420202; 1 more
- Tspan9: (TS23, RNA in situ) PMID:21267068
- Ttn: (TS23, RNA in situ) PMID:21267068; (TS28, RT-PCR) PMID:22846424; 1 more
- Txnl1: (TS28, RNA in situ) PMID:16438969
- Uchl1: (TS23, RNA in situ) PMID:21267068
- Ufsp1: (TS23, RNA in situ) PMID:21267068
- Uqcrh (ubiquinol-cytochrome c reductase hinge protein): (TS23, RNA in situ) PMID:21267068
- Usp2: (TS21, immunohistochemistry) PMID:14686789; (TS24, immunohistochemistry) PMID:14686789
- Vegfb: (TS25, immunohistochemistry) PMID:10340753; (TS22, RNA in situ) PMID:10340753; 5 more
- Vim: (TS24, immunohistochemistry) PMID:18192284
- Vsnl1: (TS21, immunohistochemistry) PMID:22138150; (TS21, RNA in situ) PMID:22138150
- Washc5: (TS23, RNA in situ) PMID:21267068
- Wdr44: (TS23, RNA in situ) PMID:21267068
- Wnt5b: (TS23, RNA in situ) PMID:21267068
- Wrnip1: (TS23, RNA in situ) PMID:21267068
- Xirp1: (TS21, RNA in situ) PMID:17855775
- Zbtb16: (TS20, RNA in situ) PMID:7623123
- Zdbf2: (TS23, RNA in situ) PMID:21267068
- Zeb1: (TS24, immunohistochemistry) PMID:18192284; (TS21, immunohistochemistry) PMID:14643678
- Zfp106: (TS23, RNA in situ) PMID:21267068; (TS24, RNA in situ) PMID:15656981
- Zfp568: (TS23, RNA in situ) PMID:21267068
- Zyx: (TS23, RNA in situ) PMID:21267068

Further genes annotated to more specific terms (37):
Amer1, Arhgap36, Axin2, Cdh1, Ctnnb1, Dlk1, Dusp6, Ednrb, Etv4, Etv5, Fgfr1, Fgfr2, Fgfr3, Gli1, Gpx7, Hacd1, Kit, Klf16, Krtap13-20, Lrch2, Mapk1, Mapk3, Mmp11, Mmp17, Mospd1,
Pax7, Pole2, Prkar1b, Pygm, Rapgef5, Rtl3, Scube2, Serpine2, Timp3, Tmem14c, Vegfd, Vgll2

Identifier: EMAPA:17883
Parent terms: is a skeletal muscle; part of tongue
Child terms with annotated genes: tongue extrinsic pre-muscle mass (6); tongue extrinsic muscle (41); tongue intrinsic muscle (35)
